Organism: Homo sapiens
Source: miEAA, GO Annotations indirect mature

microRNAs (484):
hsa-miR-6079 hsa-miR-340-3p hsa-miR-3658 hsa-miR-3065-3p hsa-miR-616-5p hsa-miR-4266 hsa-miR-7156-5p hsa-miR-5002-5p hsa-miR-17-5p hsa-miR-548ar-3p hsa-miR-7973 hsa-miR-200b-3p hsa-miR-6856-3p hsa-miR-451b hsa-miR-548i hsa-miR-4733-3p hsa-miR-6727-3p hsa-miR-19b-3p hsa-miR-3908 hsa-miR-6736-3p hsa-miR-625-5p hsa-miR-551b-5p hsa-miR-583 hsa-miR-4516 hsa-miR-520c-3p
hsa-miR-659-3p hsa-miR-4524b-3p hsa-miR-7161-5p hsa-miR-579-3p hsa-miR-4472 hsa-miR-548ap-5p hsa-miR-4484 hsa-miR-4524a-3p hsa-miR-548a-3p hsa-miR-4457 hsa-miR-20a-3p hsa-miR-200a-3p hsa-miR-3935 hsa-miR-8054 hsa-miR-548aq-3p hsa-miR-548e-3p hsa-miR-107 hsa-miR-548ap-3p hsa-miR-6873-3p hsa-miR-545-3p hsa-miR-130a-3p hsa-miR-374b-5p hsa-let-7i-5p hsa-miR-125b-5p hsa-miR-8485
hsa-miR-4698 hsa-miR-548t-3p hsa-miR-19a-3p hsa-miR-8087 hsa-miR-221-3p hsa-miR-548am-3p hsa-miR-7106-3p hsa-miR-7151-3p hsa-miR-4517 hsa-miR-592 hsa-miR-2276-5p hsa-miR-545-5p hsa-miR-6788-5p hsa-miR-548av-3p hsa-let-7b-3p hsa-miR-6795-5p hsa-miR-222-3p hsa-miR-29b-3p hsa-miR-6721-5p hsa-let-7a-3p hsa-miR-6828-5p hsa-miR-298 hsa-miR-548c-5p hsa-miR-6750-5p hsa-miR-195-5p
hsa-miR-4305 hsa-miR-7-5p hsa-let-7g-3p hsa-miR-6801-3p hsa-let-7f-5p hsa-miR-188-5p hsa-miR-4723-5p hsa-miR-7110-3p hsa-miR-4458 hsa-miR-6892-3p hsa-miR-889-3p hsa-miR-548d-3p hsa-miR-8081 hsa-miR-3141 hsa-miR-3138 hsa-miR-362-3p hsa-miR-513c-5p hsa-miR-6887-5p hsa-miR-548h-5p hsa-miR-548x-3p hsa-miR-646 hsa-miR-5703 hsa-miR-6782-5p hsa-miR-548j-3p hsa-miR-3613-3p
hsa-miR-6797-5p hsa-miR-4661-3p hsa-miR-1275 hsa-miR-4716-3p hsa-miR-548ar-5p hsa-miR-4777-5p hsa-miR-4666a-3p hsa-miR-1233-3p hsa-miR-603 hsa-miR-6516-3p hsa-miR-6799-5p hsa-miR-4786-5p hsa-miR-548bb-3p hsa-miR-4505 hsa-miR-631 hsa-miR-381-3p hsa-miR-185-3p hsa-miR-5698 hsa-miR-150-5p hsa-miR-548am-5p hsa-miR-548bb-5p hsa-miR-505-5p hsa-miR-6851-5p hsa-miR-124-3p hsa-miR-224-3p
hsa-miR-3173-3p hsa-miR-6129 hsa-miR-3941 hsa-miR-6502-3p hsa-miR-6894-5p hsa-miR-4766-3p hsa-miR-1250-3p hsa-miR-548l hsa-miR-6780a-3p hsa-miR-202-3p hsa-miR-4670-3p hsa-miR-4721 hsa-miR-6780b-5p hsa-miR-5696 hsa-miR-197-5p hsa-miR-192-5p hsa-miR-670-5p hsa-miR-500b-3p hsa-miR-199b-5p hsa-miR-4728-5p hsa-miR-4262 hsa-miR-522-5p hsa-miR-6856-5p hsa-miR-548au-5p hsa-miR-6758-5p
hsa-miR-6842-3p hsa-miR-3132 hsa-miR-548ab hsa-miR-518e-5p hsa-miR-3661 hsa-miR-548ae-5p hsa-miR-1323 hsa-miR-7106-5p hsa-miR-96-3p hsa-miR-1255b-5p hsa-miR-548j-5p hsa-miR-6739-3p hsa-miR-1273h-5p hsa-miR-424-3p hsa-let-7g-5p hsa-miR-6127 hsa-miR-548ay-5p hsa-miR-887-5p hsa-miR-548b-5p hsa-miR-4695-5p hsa-miR-410-3p hsa-miR-101-3p hsa-miR-524-5p hsa-miR-125a-5p hsa-miR-374a-5p
hsa-miR-4500 hsa-miR-4756-5p hsa-miR-3122 hsa-miR-6825-5p hsa-miR-532-3p hsa-miR-6873-5p hsa-miR-758-5p hsa-miR-548d-5p hsa-miR-6739-5p hsa-miR-6878-5p hsa-miR-671-5p hsa-miR-518f-5p hsa-miR-300 hsa-miR-548u hsa-miR-6504-3p hsa-miR-15a-5p hsa-miR-29a-3p hsa-miR-30b-3p hsa-miR-6822-5p hsa-miR-4530 hsa-miR-335-3p hsa-miR-548ak hsa-miR-548ad-3p hsa-miR-1182 hsa-miR-7705
hsa-miR-518d-5p hsa-miR-3652 hsa-miR-519c-5p hsa-miR-5583-3p hsa-miR-4319 hsa-miR-6766-5p hsa-miR-92a-3p hsa-miR-5190 hsa-miR-630 hsa-miR-6134 hsa-miR-487b-5p hsa-miR-6073 hsa-miR-665 hsa-miR-548c-3p hsa-miR-6807-5p hsa-miR-4481 hsa-miR-519a-5p hsa-miR-1321 hsa-miR-548aa hsa-miR-1238-3p hsa-miR-5186 hsa-miR-103a-3p hsa-miR-4723-3p hsa-let-7b-5p hsa-miR-199b-3p
hsa-miR-6785-5p hsa-miR-548o-3p hsa-miR-199a-5p hsa-miR-6083 hsa-miR-873-5p hsa-miR-4660 hsa-miR-548aq-5p hsa-miR-30d-5p hsa-miR-1255a hsa-miR-4433a-3p hsa-miR-4489 hsa-miR-6769b-3p hsa-miR-181c-5p hsa-miR-4495 hsa-miR-4478 hsa-miR-1972 hsa-miR-1-3p hsa-miR-4273 hsa-miR-4686 hsa-miR-215-5p hsa-miR-3175 hsa-miR-3682-3p hsa-miR-30c-1-3p hsa-miR-141-3p hsa-miR-372-5p
hsa-miR-3133 hsa-miR-4715-3p hsa-miR-4739 hsa-miR-559 hsa-miR-6513-5p hsa-miR-329-3p hsa-miR-4643 hsa-miR-466 hsa-miR-3913-5p hsa-miR-487a-5p hsa-miR-6817-3p hsa-miR-6869-5p hsa-miR-3689b-3p hsa-miR-4709-3p hsa-miR-4525 hsa-miR-5787 hsa-miR-520d-5p hsa-miR-4725-3p hsa-miR-548w hsa-miR-26b-5p hsa-miR-3668 hsa-miR-98-3p hsa-miR-3689d hsa-miR-199a-3p hsa-miR-8085
hsa-miR-200c-3p hsa-miR-6780a-5p hsa-miR-590-3p hsa-miR-3183 hsa-miR-4447 hsa-miR-3177-5p hsa-miR-490-5p hsa-miR-190a-3p hsa-miR-548g-3p hsa-miR-106b-5p hsa-miR-3675-5p hsa-miR-136-3p hsa-miR-1249-5p hsa-miR-5093 hsa-miR-1178-3p hsa-miR-6884-5p hsa-miR-373-5p hsa-miR-34c-3p hsa-miR-144-5p hsa-miR-4694-3p hsa-miR-4668-5p hsa-miR-1279 hsa-miR-548a-5p hsa-miR-4732-3p hsa-miR-6756-5p
hsa-miR-5580-3p hsa-miR-181a-5p hsa-miR-4789-3p hsa-miR-29c-3p hsa-miR-6731-5p hsa-miR-450a-1-3p hsa-miR-642a-5p hsa-miR-93-5p hsa-miR-6829-5p hsa-miR-1287-5p hsa-miR-6810-3p hsa-miR-6728-3p hsa-miR-6752-3p hsa-miR-34a-5p hsa-miR-4779 hsa-miR-3662 hsa-miR-3179 hsa-miR-548f-3p hsa-miR-548aj-3p hsa-miR-5692a hsa-miR-297 hsa-miR-424-5p hsa-miR-548o-5p hsa-miR-3689c hsa-miR-581
hsa-let-7e-5p hsa-miR-328-3p hsa-miR-497-3p hsa-miR-302b-5p hsa-miR-1276 hsa-miR-4283 hsa-miR-500b-5p hsa-miR-302d-5p hsa-miR-1288-5p hsa-miR-3926 hsa-miR-3152-3p hsa-miR-520c-5p hsa-miR-196a-5p hsa-miR-548as-5p hsa-miR-3606-5p hsa-miR-4767 hsa-let-7a-5p hsa-miR-584-5p hsa-miR-744-5p hsa-miR-153-5p hsa-miR-664b-3p hsa-miR-4446-3p hsa-miR-1260b hsa-miR-604 hsa-miR-455-3p
hsa-miR-7160-5p hsa-miR-4434 hsa-miR-5582-3p hsa-miR-429 hsa-miR-6840-3p hsa-miR-6870-5p hsa-miR-548az-3p hsa-miR-371a-5p hsa-miR-1247-3p hsa-let-7d-5p hsa-miR-548k hsa-miR-9500 hsa-miR-4520-3p hsa-miR-500a-5p hsa-miR-5011-5p hsa-miR-4749-5p hsa-miR-4652-3p hsa-let-7c-5p hsa-miR-149-3p hsa-miR-186-3p hsa-miR-6744-5p hsa-miR-6890-3p hsa-miR-670-3p hsa-miR-1825 hsa-miR-130b-3p
hsa-miR-423-3p hsa-miR-3202 hsa-miR-548h-3p hsa-miR-4706 hsa-miR-1911-3p hsa-miR-605-3p hsa-miR-3943 hsa-miR-3924 hsa-miR-376a-2-5p hsa-miR-4722-3p hsa-miR-7111-3p hsa-miR-526a-5p hsa-miR-7111-5p hsa-miR-548z hsa-miR-548ae-3p hsa-miR-4775 hsa-miR-197-3p hsa-miR-6794-5p hsa-miR-193a-5p hsa-miR-4735-5p hsa-miR-4311 hsa-miR-501-5p hsa-miR-484 hsa-let-7a-2-3p hsa-miR-33a-3p
hsa-miR-519b-5p hsa-miR-1229-5p hsa-miR-6883-5p hsa-miR-941 hsa-miR-523-5p hsa-miR-382-5p hsa-miR-548av-5p hsa-miR-548ah-3p hsa-miR-548as-3p hsa-miR-6770-5p hsa-miR-6864-3p hsa-miR-514b-5p hsa-miR-3688-3p hsa-miR-218-2-3p hsa-miR-4734 hsa-miR-3672 hsa-miR-3620-3p hsa-miR-5681a hsa-miR-548y hsa-miR-1225-3p hsa-miR-4677-5p hsa-miR-5195-5p hsa-miR-20a-5p hsa-miR-4747-5p hsa-miR-5007-3p
hsa-miR-5582-5p hsa-miR-30c-2-3p hsa-miR-8071 hsa-miR-4510 hsa-miR-548ac hsa-miR-4745-5p hsa-miR-149-5p hsa-miR-98-5p hsa-miR-548ad-5p hsa-miR-553 hsa-miR-144-3p hsa-miR-497-5p hsa-miR-944 hsa-miR-3646 hsa-miR-4430 hsa-miR-4665-5p hsa-miR-4656 hsa-let-7f-1-3p hsa-miR-495-5p hsa-miR-3689a-3p hsa-miR-6866-3p hsa-miR-3154 hsa-miR-371b-5p hsa-miR-216a-5p hsa-miR-6881-3p
hsa-miR-3120-3p hsa-miR-6133 hsa-miR-4425 hsa-miR-5584-5p hsa-miR-92a-1-5p hsa-miR-106a-5p hsa-miR-7856-5p hsa-miR-92a-2-5p hsa-miR-4271 hsa-miR-6804-5p hsa-miR-6130 hsa-miR-181d-5p hsa-miR-132-3p hsa-miR-6729-3p hsa-miR-7162-3p hsa-miR-6779-5p hsa-miR-16-5p hsa-miR-3153 hsa-miR-5196-5p hsa-miR-647 hsa-miR-3929 hsa-miR-6891-5p hsa-miR-15b-5p hsa-miR-522-3p hsa-miR-30a-5p
hsa-miR-5010-5p hsa-miR-6838-5p hsa-miR-345-3p hsa-miR-567 hsa-miR-485-5p hsa-miR-181b-5p hsa-miR-493-5p hsa-miR-6733-5p hsa-miR-362-5p

microRNA set: regulation of Wnt signaling pathway (GO:0030111)
